Disease: Zollinger-Ellison syndrome
Species: Rattus norvegicus
Database: Rat Genome Database disease ontology annotations
Description: A syndrome that is characterized by the development of a one or more tumors (gastrinoma) in the pancreas, duodenum, or both that secrete excessive levels of gastrin, a hormone that stimulates production of acid by the stomach.
Identifier: DOID:0050782
Parent terms: is a peptic ulcer disease; is a stomach disease; is a Paraneoplastic Endocrine Syndromes; is a Gastrointestinal Neoplasms
Evidence codes: ISO sequence orthology

Genes annotated directly (3):
- Alb (albumin): ISO PMID:908508
- Igf1r (insulin-like growth factor 1 receptor): ISO PMID:15867218
- Egf (epidermal growth factor): ISO PMID:10811321
